# ocular cystinosis

Organism: Homo sapiens
Source: GenCC gene-disease validity submissions

Genes (1):
- CTNS (cystinosin, lysosomal cystine transporter): strong (autosomal recessive, Genomics England PanelApp); supportive (autosomal recessive, Orphanet) PMID:20301574

Identifier: MONDO:0009064
